Anguilla interioris: curated Gene Ontology annotations
Source: UniProt-GOA
Evidence codes: ISS sequence or structural similarity

mitochondrial inner membrane (cellular component, GO:0005743)
- mt-cyb (Cytochrome b): located in, ISS
